microRNA set: PET112
Species: Homo sapiens
Database: miEAA, NPInter mature

microRNAs (13):
hsa-miR-28-3p, hsa-miR-301a-3p, hsa-miR-301b-3p, hsa-miR-3139, hsa-miR-328-3p, hsa-miR-370-3p, hsa-miR-452-3p, hsa-miR-4676-3p, hsa-miR-532-3p, hsa-miR-665, hsa-miR-6893-3p, hsa-miR-708-3p, hsa-miR-892c-3p
